# DISORDER OF SEXUAL DEVELOPMENT

Organism: Homo sapiens
Source: Enrichr library Jensen DISEASES Curated 2025
Set type: genes associated with a disease
Resource: http://diseases.jensenlab.org/

Genes (23):
WT1, AR, FTHL17, NR3C1, NR5A1, CYP19A1, ZFPM2, AMHR2, LHCGR, MAP3K1, SHOX, DHX37, WNT4, AMH, DMRT1, SRD5A2, NR0B1, SOX3, CBX2, DHH, SOX9, HSD17B3, SRY
